Organism: Canis lupus familiaris
Source: Gene Ontology annotations
Aspect: biological process
Evidence codes: IEA electronic annotation

Genes annotated directly (3):
- UBXN2B (UBX domain protein 2B): involved in, IEA
- NSFL1C (NSFL1 cofactor): involved in, IEA
- GSK3B (glycogen synthase kinase 3 beta): involved in, IEA

GO term: negative regulation of protein localization to centrosome
Any process that stops, prevents or reduces the frequency, rate or extent of protein localization to centrosome.
Identifier: GO:1904780
Synonyms: down regulation of protein localisation to centrosome; down regulation of protein localization to centrosome; down-regulation of protein localisation to centrosome; down-regulation of protein localization to centrosome; downregulation of protein localisation to centrosome; downregulation of protein localization to centrosome
Parent terms: is a negative regulation of protein localization; is a regulation of protein localization to centrosome
Regulates: negatively regulates protein localization to centrosome
